Hump-shaped mound of bone in central and posterior portions of vertebral endplate
Homo sapiens, Human Phenotype Ontology gene annotations

Identifier: HP:0004594
Parent terms: is a Irregular vertebral endplates

Genes with this phenotype in their diseases (1):
- TRAPPC2 (trafficking protein particle complex subunit 2): Spondyloepiphyseal dysplasia tarda (ORPHA:93284, very frequent); spondyloepiphyseal dysplasia tarda, X-linked (OMIM:313400, 2/2)
